Organism: Homo sapiens
Source: miEAA, miRTarBase mature

microRNAs (18):
hsa-miR-1206 hsa-miR-190a-3p hsa-miR-221-3p hsa-miR-23a-3p hsa-miR-25-3p hsa-miR-3163 hsa-miR-32-5p hsa-miR-3613-3p hsa-miR-363-3p hsa-miR-367-3p hsa-miR-410-3p hsa-miR-433-3p hsa-miR-548e-5p hsa-miR-595 hsa-miR-7154-5p hsa-miR-92a-3p hsa-miR-92b-3p hsa-miR-98-5p

microRNA set: HIVEP1
